Organism: Homo sapiens
Source: ChEA3 tissue library, brain
Content: genes co-expressed with the factor in samples of this tissue

Co-expressed genes (300):
DUX4L29, IGKV2OR2-7, IGKV2OR2-7D, IGKV3OR22-2, IGKV2OR2-1, ZNF114P1, UQCRHP4, RPIAP1, RP11-305A4.5, IGHV6-1, IGHVIII-13-1, RP11-572H4.1, PRY2, RP4-808O4.2, OR52L1, ACTR3BP5, AL022344.2, USP9YP5, E2F4P1, RP11-265D19.7, KRT18P9, CH507-236L23.5, MTND6P33, CTA-444M12.3, PSORS1C2,
OR51J1, TSPY14P, RP11-368M16.10, OR7M1P, MTND5P33, RP11-25J3.2, LY6L, DUX4L45, DUX4L16, RP11-548K12.13, PHKBP2, RP11-63K6.5, CICP8, KRT19P4, HM190170.1, AC008268.2, RP11-402P6.2, LA16C-2F2.5, AC092170.1, PUDPP2, WARS2P1, COX5BP8, IL6RP1, OR4D7P, AC151960.1,
FAM177A1P1, TRBV20OR9-2, IGHV2OR16-5, IGHV3-19, IGKV6D-21, RP11-747I9.1, RP11-349F21.1, RP11-215C7.3, SLC25A1P2, TRBV4-3, RP11-467I20.4, MAGEA13P, HLA-Z, RP11-723C11.2, RP11-575G13.3, MRPL32P1, RP11-363G10.3, OR51C1, RP11-478L17.1, OR12D1, UNC93B8, RP11-269M20.2, RAB28P1, PAGE3, CTC-233O10.1,
CIMIP4, RP3-382I10.2, IGKV3-7, RP11-589M2.1, CSN1S2AP, TRBV8-1, IGHJ2, AC144838.3, KRTAP4-4, RP11-510P12.1, RP11-408E5.4, RP11-226F19.1, OR5BQ1P, H3P26, RP11-432M8.15, RP11-471G13.5, RP13-644M16.4, USP9YP17, DEFB130A, RP11-1236K1.1, RP11-638D14.1, RP11-478H13.4, CH17-212P11.8, RP4-810F7.1, RP5-1193P9.4,
GKN3P, IGHV3OR16-16, RP11-168P6.2, IGKV1-37, MTND6P1, AC007967.4, OR2P1P, AP000648.6, RP11-803A13.1, RP11-345P4.11, RP4-710L4.2, KRTAP12-1, OR10P1, RP11-17E15.1, IGLV3-16, RP11-484M3.5, AC006022.4, CTD-2005D20.1, RP11-338N12.1, DUSP21, OR10AG1, LL22NC03-84E4.11, RP11-586D5.3, RP11-541H12.1, TRBV22-1,
RP11-421N10.1, FAM166AP10, RP13-644M16.5, RP11-467L19.6, RPP40P2, UBL5P3, IGKV1D-35, RP11-561G1.3, SMUG1P1, AC013268.4, XGY1, AC114755.2, OR4K4P, RP11-683L23.6, RPL23AP54, LL22NC03-84E4.13, GU182357.6, RP11-23B5.2, RP11-51I5.1, FAM90A8, RP11-429O2.1, RP1-207H1.2, USP9YP33, KRTAP9-11P, RP11-373D7.1,
RP11-366M4.18, RP11-560O20.1, RP11-564C4.4, RP11-119F7.6, AC010086.5, MTND2P25, RP3-347M6.3, AC007967.2, PRYP4, AC137675.1, OR5BN1P, RP11-413N13.1, OR5H14, RP11-468N14.4, CTD-2526L21.2, RP11-147B8.3, AC078974.2, TSPY18P, TSPY19P, ZNF736P4Y, ELOCP35, IGKV2D-36, PIGQP1, RP11-483E23.5, LL22NC03-102D1.16,
RP11-56L13.6, RP5-1021I20.7, RP1-43O17.2, HPRT1P3, RP1-81D8.6, KRTAP9-10P, AC010184.1, CTD-2358C21.2, IGHVII-1-1, RP11-510N19.3, ART2BP, RP11-434J24.3, IGHV3-65, ZYXP1, IGHVIII-76-1, ELOCP12, ELOCP6, DASS-397D15.5, AC006070.12, IGLV3-17, CTD-3216D2.4, AC005042.1, AC006499.9, AC008622.1, AC010518.2,
AC011380.1, AC012363.1, AC016734.1, AC022210.1, AC026449.1, AC055866.1, AC063956.1, AC063956.2, AC069499.1, AC073130.2, AC098784.1, AC104581.1, AC105009.1, AL135842.1, AL138751.1, AL158839.1, AL162426.1, AL356135.1, AP001888.1, CH17-184J24.5, CR759815.1, CR847794.1, CT476828.15, CT476828.7, CT476828.8,
GU182339.12, GU182339.6, GU182343.5, GU182347.12, GU182352.6, GU182354.3, GU182354.5, GU182358.3, IGHD1-1, IGHD1-14, IGHD1-20, IGHD1-26, IGHD1-7, IGHD1OR15-1A, IGHD1OR15-1B, IGHD2-15, IGHD2-2, IGHD2-21, IGHD2-8, IGHD3-16, IGHD3-22, IGHD3-3, IGHD3-9, IGHD4-11, IGHD4-17,
IGHD4-23, IGHD4-4, IGHD4OR15-4A, IGHD4OR15-4B, IGHD5-12, IGHD5-18, IGHD5-24, IGHD5-5, IGHD5OR15-5A, IGHD5OR15-5B, IGHD6-13, IGHD6-19, IGHD6-25, IGHD6-6, IGHD7-27, IGHVIII-22-2, MICG, NMTRS-TGA3-1, RP1-66C13.2, RP11-145M9.2, RP11-157B13.10, RP11-324E6.8, RP11-467N20.8, RP4-655C5.7, RP6-166C19.18,
RP6-166C19.23, TEX28P1, TEX28P2, TRBD1, TRDD1, TRDD2, TRDD3, USP9YP24, VN1R105P, WI2-1043J20.1, XXBAC-BCX105G6.11, ZNF736P12Y, GU182353.5, GU182355.5, IGHJ1P, IGHD2OR15-2A, IGHD2OR15-2B, IGLV3-30, RP11-1437A8.2, GU182360.3, RP11-395E19.5, KRT18P53, TSPY16P, RP11-586K12.7, CH17-184J24.3

Transcription factor: BSX (brain specific homeobox)
